cellular response to xenobiotic stimulus
Candida dubliniensis CD36, Gene Ontology annotations

Any process that results in a change in state or activity of a cell (in terms of movement, secretion, enzyme production, gene expression, etc.) as a result of a stimulus from a xenobiotic, a compound foreign to the organism exposed to it. It may be synthesized by another organism (like ampicilin) or it can be a synthetic chemical.

Identifier: GO:0071466
Parent terms: is a response to xenobiotic stimulus; is a cellular response to chemical stimulus
Aspect: biological process
Evidence codes: IMP mutant phenotype

Genes annotated directly (6):
- MRR1 (Mrr1p): acts upstream of or within, IMP PMID:18809934
- CDR1 (ATP-binding cassette multidrug transporter): acts upstream of or within, IMP PMID:12183235
- CRZ1 (DNA-binding transcription factor): acts upstream of or within, IMP PMID:21531874
- CNB1 (calcineurin regulatory subunit B): acts upstream of or within, IMP PMID:21531874
- MDR1 (Mdr1p): acts upstream of or within, IMP PMID:11709317
- CNA1: acts upstream of or within, IMP PMID:21531874
